# ZBTB7B

Organism: Homo sapiens
Source: Harmonizome dataset Pathway Commons Protein-Protein Interactions
Set type: interacting protein
Association: protein-protein associations from low-throughput or high-throughput protein-protein interaction data
Measurement: association by data aggregation

zinc finger and BTB domain containing 7B. This gene encodes a zinc finger-containing transcription factor that acts as a key regulator of lineage commitment of immature T-cell precursors. It is necessary and sufficient for commitment of CD4 lineage, while its absence causes CD8 commitment. It also functions as a transcriptional repressor of type I collagen genes. Alternatively spliced transcript variants have been found for this gene. [provided by RefSeq, Jan 2012] (NCBI Entrez Gene Database, 51043)

Genes (92):
APEX1, ARID1A, ARID2, BRCA1, BRD7, BTAF1, CABIN1, CEBPZ, CHRAC1, CKAP5, CLOCK, CTBP1, CTCF, DDX39B, DNTTIP1, EHMT1, EHMT2, EP300, ESRRA, GRAP2, GTF2I, HDAC1, HDAC10, HDAC2, HDAC3,
HDAC4, HDAC5, HMGB1, HMGB2, HMGB3, HPF1, HSPH1, IMP4, INO80E, KAT5, KPNA2, MBD2, MDC1, MDM2, MIDEAS, MTA3, MTCL3, MYBBP1A, NAV3, NDN, NFATC2, NFIA, NFIC, NGEF, NR2F1,
NR2F2, NR2F6, PARP2, PCNA, PKNOX1, POLE2, PPP6R3, PRDM16, PRPF8, RAD50, RAN, RELA, RNF2, S100A8, SAP130, SIN3B, SMARCB1, SMARCC2, SMARCE1, SP1, SP3, TERF2, TERF2IP, TFAP4, TFCP2,
TFCP2L1, THYN1, TOPBP1, TTF2, UBC, UBP1, UHRF2, USF2, VRK1, WIZ, YEATS2, ZBTB7A, ZHX3, ZNF277, ZNF335, ZNF462, ZZZ3

Link: http://www.ncbi.nlm.nih.gov/gene/51043
